Compounds and their targets, Probes & Drugs
Organism: Homo sapiens

CLOPENTHIXOL: DRD1 (biochemical pActivity 6.32); DRD2 (biochemical pActivity 7.78)
TEPA (possesses cytotoxic activity): DRD1 (biochemical pActivity 6.37); DRD2 (biochemical pActivity 6.66)
PD183407: DRD1 (biochemical pActivity 6.42)
(R)-(-)-10-methyl-11-hydroxyaporphine: DRD1 (biochemical pActivity 6.42); DRD2 (biochemical pActivity 5.97); HTR1A (biochemical pActivity 9.35)
PD183026: DRD1 (biochemical pActivity 6.53); DRD2 (biochemical pActivity 5.7)
(R)-(+)-coclaurine: DRD1 (biochemical pActivity 6.62); DRD2 (biochemical pActivity 6.89)
PD133419: DRD1 (biochemical pActivity 6.82; cellular pActivity 6.5)
PD092088: DRD1 (biochemical pActivity 6.89)
PD132295: DRD1 (biochemical pActivity 6.95)
ergometrine: DRD1 (biochemical pActivity 7.21)
Xantphos: DRD1 (biochemical pActivity 7.28)
PD092086: DRD1 (biochemical pActivity 7.34)
(R)-(-)-2-methoxy-11-hydroxyaporphine: DRD1 (biochemical pActivity 7.34; cellular pActivity 7.34); DRD2 (biochemical pActivity 6.63; cellular pActivity 6.63); HTR1A (cellular pActivity 6.59)
PD092084: DRD1 (biochemical pActivity 7.58)
TEFLUTIXOL: DRD1 (biochemical pActivity 7.62); DRD5 (biochemical pActivity 7.43); DRD2 (biochemical pActivity 8.59)
RAZPIPADON: DRD1 (biochemical pActivity 7.73; cellular pActivity 7.78); DRD5 (cellular pActivity 7.92)
TILOZEPINE: DRD1 (biochemical pActivity 7.77); DRD2 (biochemical pActivity 7.57)
PD178218: DRD1 (biochemical pActivity 8.09); DRD2 (biochemical pActivity 8.89); DRD3 (cellular pActivity 8.99)
PD179453: DRD1 (biochemical pActivity 8.27); DRD2 (biochemical pActivity 5.95)
ecopipam: DRD1 (biochemical pActivity 8.44); DRD2 (biochemical pActivity 5.37); HTR2A (biochemical pActivity 6.49)
PD181425: DRD1 (biochemical pActivity 8.61); DRD2 (biochemical pActivity 7.1)
NUCIFERINE: DRD1 (cellular pActivity 4.66); DRD2 (cellular pActivity 4.83); PNPLA2 (cellular pActivity 7.51)
PD178714: DRD1 (cellular pActivity 5.28); DRD2 (cellular pActivity 6.48)
(R)-2,11-Diaminoaporphine: DRD1 (cellular pActivity 5.54); HTR1A (cellular pActivity 5.64)
PD133416: DRD1 (cellular pActivity 5.59)
O-Nornuciferine: DRD1 (cellular pActivity 5.68); DRD2 (cellular pActivity 5.94)
Corypalmine: DRD1 (cellular pActivity 5.92)
PD133411: DRD1 (cellular pActivity 5.96)
CHEMBL3344470: DRD1 (cellular pActivity 6.14); HTR1A (cellular pActivity 6.18); DRD2 (cellular pActivity 7.92)
DOCARPAMINE: DRD1 (cellular pActivity 6.6); DRD2 (modulator)
PD133407: DRD1 (cellular pActivity 7.06)
PD178219: DRD1 (cellular pActivity 7.06); DRD2 (cellular pActivity 7.06)
PD133415: DRD1 (cellular pActivity 7.08)
(R)-11-Amino-2-methoxyaporphine: DRD1 (cellular pActivity 7.11); HTR1A (cellular pActivity 6.19)
PD133410: DRD1 (cellular pActivity 7.12)
PD133409: DRD1 (cellular pActivity 7.26)
PD166158: DRD1 (cellular pActivity 7.38)
PD133406: DRD1 (cellular pActivity 7.44)
PD133414: DRD1 (cellular pActivity 7.66)
PD133408: DRD1 (cellular pActivity 7.8)
